# macrophagemediated

Organism: Homo sapiens
Source: Harmonizome dataset GeneRIF Biological Term Annotations
Set type: biological term
Association: gene-biological term associations from literature-supported statements describing functions of genes
Measurement: association by literature curation

Genes (13):
CD200, CD200R1, CD47, CTSE, EPO, FN1, HLA-E, MERTK, MIR155, PCSK9, RHEB, SIRPA, TNFSF10
